Srrt (serrate RNA effector molecule homolog (Arabidopsis))
Mus musculus, TFLink, small-scale evidence

Targets (1):
- Sox2 (SRY (sex determining region Y)-box 2): inferred by curator [TRRUST]; PMID 29087512, 22198669
